Organism: Xenopus tropicalis
Source: Gene Ontology annotations
Aspect: biological process
Evidence codes: IEA electronic annotation

Genes annotated directly (1):
- fbxw7 (F-box and WD repeat domain containing 7): acts upstream of or within, IEA

GO term: positive regulation of oxidative stress-induced neuron intrinsic apoptotic signaling pathway
Any process that activates or increases the frequency, rate or extent of oxidative stress-induced neuron intrinsic apoptotic signaling pathway.
Identifier: GO:1903378
Synonyms: positive regulation of neuron intrinsic apoptotic signaling pathway in response to oxidative stress; up regulation of neuron intrinsic apoptotic signaling pathway in response to oxidative stress; up-regulation of neuron intrinsic apoptotic signaling pathway in response to oxidative stress; upregulation of neuron intrinsic apoptotic signaling pathway in response to oxidative stress
Parent terms: is a positive regulation of neuron apoptotic process; is a positive regulation of oxidative stress-induced intrinsic apoptotic signaling pathway; is a regulation of oxidative stress-induced neuron intrinsic apoptotic signaling pathway
Regulates: positively regulates neuron intrinsic apoptotic signaling pathway in response to oxidative stress
